# complement

Organism: Homo sapiens
Source: Harmonizome dataset GeneRIF Biological Term Annotations
Set type: biological term
Association: gene-biological term associations from literature-supported statements describing functions of genes
Measurement: association by literature curation

Genes (275):
A2M ACE2 ACSS2 ADAM10 ADAMTS13 ADGRE5 ADIPOQ ADM ADRB2 AHR AHSG AKT1 ANPEP APBB1IP APC APCS APOA1 APOE APP ARMS2 ARRB1 ARRB2 ATM ATP7B B2M
BID C1QA C1QB C1QBP C1QC C1R C1S C2 C3 C3AR1 C4A C4B C4BPA C4BPB C5 C5AR1 C5AR2 C6 C7 C8A C8B C9 CAV1 CCL19 CCL2
CCL3L1 CCND1 CD14 CD19 CD209 CD4 CD46 CD47 CD52 CD55 CD58 CD59 CD81 CD93 CEACAM3 CEMIP2 CERT1 CFB CFD CFH CFHR1 CFHR2 CFHR3 CFHR4 CFI
CFP CHEK2 CLEC7A CLLU1 CLP1 CLU COL8A1 COLEC11 CPAMD8 CPB2 CR1 CR2 CREB1 CREBBP CRK CRKL CRP CSMD1 CSMD2 CXADR CXCL8 CXCR4 CYP21A1P CYP21A2 CYP2E1
DEFA1 DEFB4A DGKE DHFR DICER1 DKK1 DMBT1 DNAJB11 DNM2 EGFL7 EGFR EP300 ERCC2 ERCC6 ESR1 F11 F13A1 F2 F2R F2RL3 F3 FANCA FCGR3A FCGR3B FCN1
FCN2 FCN3 FGG FHL1 FMOD FOXO3 FPR2 GAB1 GAB2 GH1 GZMB GZMH HAVCR1 HCCS HDAC1 HEMK2 HGF HMGA2 HP HRG HSPA9 HTR2C HTRA1 IAPP IFNA1
IFNA2 IGF1 IGH IGHG2 IL13 IL17A IL1A IL1B IL1RN IL4 IL6 IL6ST INPP5B IRAK1 ITGAM ITGAV ITGAX ITGB2 KDM1A KLRK1 KMT2A KRT19 LGALS3BP LMAN1 LMNA
LOXL4 LPA LRP1 LTBR LYZ MAPK8 MAPK9 MAPT MASP1 MASP2 MBL2 MIR126 MIR146A MIR155 MLLT3 MMP1 MMP14 MMP7 MS4A1 MSR1 MUTYH NEWENTRY NFASC NFE2L2 NFKB1
NLRX1 NPPB NPSA NR1H4 NR5A1 NUP153 OCRL OSM PDCD1 PDGFB PGR PICALM PLA2G2A PLA2G6 PLAU PLG POLH POLI POLR2A PPOX PRELP PRKCH PRKDC PRNP PROS1
PTX3 RAD51B RARA RCAN1 REV3L SCGB2A2 SELP SERPINE1 SERPING1 SFTPA1 SIRPA SIRT1 SLC30A8 SLC6A4 SLPI SMN2 SOCS1 SOX11 SPOCK2 SRGN STAR SUSD4 SYK TAC1 TACR1
TGFB1 THBD THBS1 TLR3 TLR4 TLR7 TLR8 TM7SF2 TNF TP53 TPI1 TPO TPST2 TTR TXN TXNDC12 TXNDC17 TXNRD1 UBB UGDH UGT2B17 VEGFA VSIG4 VWF WIF1
